Transcription factor: MZF1 (myeloid zinc finger 1)
Organism: Homo sapiens
Source: TFLink, small- and large-scale evidence

Targets (1513):
APRT, CTXN2, RLIG1, DDX59, SYNPO, FAM131A, COXFA4, IRF2BP2, C2orf76, CCNE1, CCSER1, C1orf21, RPS12, XPO5, SNRNP35, SEC22B, ALDOA, COPZ1, ARMC8, SH3RF2, ANAPC4, OAZ1, PPA2, LARP6, BBS4,
REXO5, USP48, CHTOP, ZBED8L, CBFA2T2, GNG5, RHOA, NOL7, TRIP10, AJUBA, SSBP1, CNPPD1, RNF40, TEAD2, EML2, NAGK, SIVA1, TTLL5, SUPT7L, CCNC, GPHN, LSM7, U2AF2, YKT6, UBA5,
STEAP2, C1orf105, RPL37, ARB2A, CCDC178, TBCC, SAFB2, GLT8D2, NUDT1, PSMA7, TSHR, ST7, CRABP2, SENP1, FOXG1, EXOSC4, PIGO, PDXK, ZDHHC17, BRD2, NRP2, ARRDC4, FBXL3, CEP152, VMA12,
BMI1, H2AX, ALKBH5, ZFHX2, JAK2, CSNK1G2, SLC4A1AP, ELL2, JADE1, SLC43A1, RNF14, P3H2, TMEM51, CHTF18, VPS4B, DDX42, NDUFA12, COQ3, CCT3, ZNRD2, RETSAT, ARHGAP5, NOP10, KIF11, WASF1,
ITPRIP, CEBPG, SKIDA1, TRIM37, TLN1, NCK1, FDXR, ATXN2L, GPSM3, CERT1, PPP2R1A, SFR1, ZBTB22, INTS13, SLC1A2, UST, PPP1R13L, FBXL19, VPS33A, TPBG, FAM220A, RASA1, ZNF775, TSPAN12, TSC22D4,
SESN1, TMEM242, PLCXD1, DHDDS, VASP, PTGFRN, NOP2, ATP6V1F, CD46, NSA2, NDUFA10, ARID1A, VILL, GNPNAT1, AFG3L2, HOXB3, ENAH, CBLL1, CHD9, RPS26, ZSCAN5A, PPP1R9B, CTTNBP2, TRIM47, CYP20A1,
ZMPSTE24, CDK18, SIX4, CNTNAP2, PPP1R15B, PSMG4, SLC35F1, SYNGR4, SFMBT1, CHST12, VIM, NT5C3A, TRIM28, WIPF2, NDRG2, EYA1, TMEM237, PUSL1, MED12L, ST7L, GLT8D1, ABT1, TRIM41, SESN2, CDH2,
SMIM15, POLDIP2, HMGB1, MSL1, PLEC, THUMPD2, ZBTB45, RMDN3, SMG7, ALCAM, GATA6, THOC6, FGGY, UBE2H, METTL26, DDX3X, ANXA4, DCLRE1B, IRX3, CNRIP1, UFC1, HAPSTR1, COL4A6, ATP5MF, TSPAN10,
JPT1, NKAIN1, UROS, MACROH2A2, KLHL27, CARHSP1, LRIG3, MIB1, CD37, NUF2, SRPK2, RPS3, MYB, GNAI1, OLFML2B, KLHL22, C3orf38, CYP2J2, PKD2L2, NPRL3, FAM185A, TRIM2, CARD10, ARID4B, GFM2,
DCP1A, PLSCR1, HOXD11, SLFN5, TBC1D31, RGS5, FGD4, TRMT1, LRP6, HERC1, HOXA3, DUSP6, NTS, ZEB2, PKP2, CDK7, CCT2, PLD1, MCTP2, NRL, WDFY2, HSPE1-MOB4, LDHA, SNX15, SH3YL1,
NIPA2, CPSF2, PLA2G12A, ABCA4, EPS8, TMEM14EP, ANKS1B, CLIP1, TMEM65, HAPLN1, CXXC4, H4C1, KPNA1, TBC1D20, TWF1, TOMM40, ZNF165, TENT2, RUFY3, JMJD1C, MKNK1, RFX1, PABPC1L, ADCY6, PAIP1,
CCDC12, RNF217, MPC2, TMA16, AIG1, CERCAM, DBI, EXOC4, ENTREP3, POLR3G, B9D2, CCDC89, VGLL4, PELO, PIGC, SLC25A26, CDC42SE1, MAPK4, MDM2, NUCLEOLIN, LNPEP, ASXL2, MAPK10, ERG28, MSMP,
SUB1, XPOT, RERE, C9, RSPO2, CSRP2, ABCB9, PALLD, CD34, KIF2A, RPS27A, TUBGCP3, PIGH, TLCD3B, SEMA6D, GLI3, COX5B, APH1A, RANBP3, TERT, WWC1, COG8, ZNF398, MEMO1, AKAP9,
NPC1, ITGA1, ITIH4, POLR1G, OMA1, SRRM2, SUPT3H, ATF7IP2, ANKRD40, PTDSS1, GATM, ACOT9, FZD1, SMG1, ZNF181, RAD9A, DRC3, ADAR, NKIRAS1, TLCD1, DOCK11, RND1, ACVR1, MXD4, ENO2,
HSPA14, HBP1, COPS3, NPRL2, CDC42BPA, TLK2, HNRNPD, EXOSC1, TMEM143, ANKRD13C, FRMD3, PSMA3, PPFIBP1, NUP155, SPRY2, MZF1, TSLIG3A, RAB11A, GPX1, RPL35A, TSHZ2, PRR11, CEP131, DAB2, AIMP2,
RAP1GAP, FRMD5, KLF7, GRK4, C4orf54, PLPBP, UCHL5, HDDC2, RBM23, TRAF4, ABCB10, USP44, AAK1, PGAP1, NEK8, RAB34, HNRNPLL, ALG1, GPBP1, YOD1, MEGF10, RNASE4, TRAPPC13, GPI, MGAT1,
ADRB1, FLOT1, ODAD4, AK4, USP8, INTS14, DNAH2, RNF130, ATRNL1, FAF1, MCTP1, MXI1, DKFZp434P228, CSPP1, ZNRF2, TMEM141, UBE2M, TNPO3, CSNK1A1, ADGRA3, MORC3, LYPLA2, INKA2, MFHAS1, TAF1B,
KIAA0408, EDARADD, RP9, TNFSF9, HNRNPA0, KHDC4, RRP9, SCAF11, HIBCH, MPHOSPH6, RO60, TTC33, C17orf58, ZNF792, AGFG2, CHEK1, TLE2, HLA-C, DKKL1, ECHDC1, ZFYVE1, SPCS1, HEMK1, HOXB4, SMARCA4,
USP21, MCCC1, ZNF583, DYNC1I1, AGGF1, MRPL54, NSD1, MEX3B, MED23, PAAF1, ETV3, CNOT2, ATL2, HAPLN2, TMEM68, VRK2, PFKM, SCP2, SLC25A45, ARL2BP, COX14, SCAND3, ZNF436, ABHD17B, NUBPL,
RTN4, MOXD1, CEP70, ZNF780A, ELOVL1, EMC3, UBA1, PCID2, PHF23, SEMA3A, IMP3, TIPRL, NDFIP2, CEP120, CAMK4, EYA4, SPPL2B, KRT8, OGFOD2, ZMYM4, MRPL51, SKAP1, PIF1, PAXIP1, FAM81A,
MTHFD2, TIAL1, CREM, RSRP1, CADPS2, ARHGEF38, HPSE, HDAC5, ULBP1, TCF7L2, MACIR, NPLOC4, WWTR1, UBE4A, BIRC3, HSPE1, PIERCE1, RBM28, SLC22A5, GABBR1, NPAS3, PTPRG, AKIRIN2, PEAK1, NSD3,
FTCDNL1, CREB5, TSHZ3, MCRIP2, BCAR1, ATP8A2, CWC25, EFCAB7, HOMEZ, VIRMA, STAG2, USPL1, MGAT5, BECN1, GNAI3, TM7SF3, MRPL37, ERCC4, SCG5, SRSF1, TYW3, SLC2A11, DLX6, GMNC, KCNC3,
NDUFS6, TNRC6B, ZFP91-CNTF, BEST1, GEMIN2, SERTAD2, GCNT2, TMCO6, SAV1, TOM1L2, DNAJC28, KRIT1, TRPM7, ADAM11, RASGRP4, HIPK3, CDPF1, RPL27A, FOXO4, SARNP, QSOX1, TPM3, DDX54, DZIP3, GABPB1,
SCFD1, PSME3, CHCHD2, ZBTB44, CZIB, ENC1, NUDT3, CCNG2, CHIT1, DCAF11, TCEANC2, BACH2, CORO1C, HNRNPH3, MRC2, RPL14, FSIP2, COX6A1, IRF2BP1, ERBIN, FMNL1, MPND, MRPS28, ETS2, STK10,
PTCD1, ARPC5, PRPF40B, RIOK2, CCDC15, GLCE, TRDMT1, DHPS, DRG2, PRKAG1, ZNF384, SLU7, CABIN1, ELP6, HNRNPUL1, WASHC4, CBY1, MTMR9, TMEM127, GGPS1, MT-CO1, ZNF521, PSMD9, STAM, RALGAPA2,
MAP7D1, GNAL, OSBPL7, SPCS3, DNA2, KIFAP3, KDM6B, CNIH3, PEX39, RAG1, HSP90B1, MAP4K1, STX16, KDM4B, TBC1D23, NUBP2, CCDC163, ZBTB14, PARN, SDCCAG8, STX16-NPEPL1, EIF4A1, PROSER1, BRD4, ARFGAP2,
PPP1R1A, RICTOR, TSLP, COL4A5, HOXD3, TPR, NBEA, DPH6, KPNB1, SRPK1, DYRK2, ZKSCAN2, NAGPA, ANO8, MTF2, BASP1, MBD1, NBPF3, TMEM248, HS3ST3A1, CPT1C, SERF2, CCNI, FBXW7, EPHA3,
CACYBP, DAGLB, NBEAL1, CCNB1, MINDY1, GTF2A2, RBM39, SHLD3, CD8A, MN1, KIF22, ANO6, PRPF18, LPXN, COL24A1, CNOT3, TPP2, ATP10B, CENPF, CCDC88C, COTL1, POLR3B, GDNF, IPO5, PITX2,
NUAK2, CLK3, USP32, PRDX2, CLMP, FAM3C, TMEM219, RPUSD4, TMEM167B, RAD17, PPIP5K2, PLEKHM3, SMAD7, MCM3, RITA1, DACH1, CSTB, MATR3, SEPSECS, MOSMO, PGM1, HK1, PLAC8, FAM184A, KCNJ5,
DNAJC25, PITX1, CNOT4, ZNF19, PDZD2, CHD1, USP54, MTERF4, FEM1C, PANK1, NFIX, ZNF281, DRC9, MCC, TRAF6, C18orf32, NRSN2, SORD, ISL2, FLT3, MSL2, SLC12A1, PRKCE, WDR89, CCBE1,
GDF15, NXN, TMEM100, CDNF, BSDC1, TMEM218, DEPDC1B, TRIP6, HCFC1R1, DAAM1, C15orf61, KIAA1549, MANSC1, UGGT1, RAD9B, KLRG1, BCORL1, PARP2, TK1, C9orf85, GRAMD1B, CCDC62, SPRY1, DYNLT5, SREK1,
ARHGAP10, GSTO1, PIK3C2B, AFG2B, CRHR1, BICRAL, GZF1, UBE3A, DLAT, NUTM1, IGFL4, TNC, RAPGEF3, GINS1, KCTD3, ATP5MF-PTCD1, ANG, COL17A1, FNTB, MARCHF5, DLC1, RING1, MAP1A, TTI2, YEATS4,
SETD5, SLC6A9, TCTA, LETMD1, TRIM23, AHCYL1, FEZ1, DSCAML1, SUZ12, ZKSCAN5, PPIL3, MRM2, GALK2, PIPOX, FOXP2, TCF4, LY6G6D, RASA2, FSCN2, C6orf132, TBCB, P3H3, CIP2A, MDGA1, CBFB,
DLGAP5, ACP3, MMACHC, CLIC1, CAP2, ACVR1B, AMOTL1, TSACC, RBSN, TMEM116, STRAP, ANKRD12, NIF3L1, CDCA7, SQSTM1, COL19A1, SHC4, RALA, ZNF580, MTERF3, KCNB1, CCDC33, ZNF581, CCND3, MYO7B,
BCCIP, ACP1, SMAP2, RPS16, PLS3, CYB5R3, FMC1, SLC1A5, SATB2, SRP54, OCC1, ERBB3, DAXX, AKNA, RSU1, RHOBTB3, IPO11, MIDEAS, CEP85, LIMA1, EXOSC6, CECR2, HIGD2B, CLHC1, RGL1,
CCDC112, RPS13, GPC6, POP4, BUB1B, FREM2, KCNK1, SLC2A13, ARL4A, SUMF2, SET, MRPS2, ACTA2, RPL23A, MDH1, TBX3, TAF5L, PRC1, PARD6B, MAML1, GTPBP2, PCGF1, RAD23A, APBA3, MMP2,
HUS1, ERI2, MFSD6, UTRN, ZNF568, ATP6V0E1, COBLL1, UHMK1, ALDH1A2, SELENOS, ANAPC5, NRCAM, H2AC21, SCAPER, TYSND1, LIG1, PCDH7, ARIH1, PTPN13, CMBL, PLPP1, CFDP1, AQP6, PARD3, GSTA4,
NOL6, KAZALD1, GMNN, HEY2, FHIP1A, TIMELESS, LUC7L2, SIRAL1, ANKRD34A, TBPL1, DIMT1, PRICKLE4, TIMM10, YAP1, ELOVL6, DDX20, CD55, ACTR3, TOMM20, MAN2C1, PRDM5, PLCD3, FAM135A, ACAD11, MRPL27,
LRRC49, ANXA2, LYSMD3, TMEM101, FZD4, PFKFB2, TMEM217, MTR, PTCH1, FES, HYI, HEXIM1, FBN2, SH2B1, M6PR, CTSH, CHCHD3, PABIR1, TRIM25, TBCD, TNS2, ZNF573, TTBK2, TMEM59, RABGGTA,
IFRD1, S100A10, PUF60, ADNP, IDH1, KAT6B, PDE4D, PRKAA1, DCAF8, BACE1, USP11, PTPRF, FAM133B, BANP, DDX60L, MICB, CCNB2, MAZ, PDCD6IP, PMS2, RAB17, HDAC7, PARP6, SLC39A3, RPL39,
STAT6, SGO1, HSP90AA1, PKIG, ATF6, LIN28B, SAMD4B, LEKR1, KIF21A, SNAPC5, MRPS33, EBF2, DNAJC10, SFPQ, LRP1B, GNG11, H2BC18, GNG2, TTC21A, TIAM1, TMEM181, MAPK8IP3, CCDC47, ZNF221, GPAT4,
TRERF1, RBPJ, PEMT, DNM1L, CACNB3, PTP4A2, STUM, EME1, LLGL1, STIM2, TMBIM6, TMEM198, CHPF, TUBB, PIK3R3, NBR1, THAP10, DENND4A, ZNF217, RUSC1, SLCO4A1, LY6G6E, PADI1, YWHAZ, CCDC159,
WDR25, ZFP36, KHDRBS1, DNAJB12, LDHB, MAN2A2, PCSK2, REXO4, PPM1D, MTO1, TFAP2A, SERTAD1, LAGE3, MYO1E, CRBN, NCOA7, ERC1, DDX55, NR2C1, EMX2, UBXN1, C17orf75, CGGBP1, FBXO36, CAV1,
EFEMP2, STOX2, MTHFD2L, MARCHF4, ZFC3H1, RABEP1, ENPP3, TRAPPC3, MECOM, DPP8, CUL4A, ISCA1, SMIM14, LTBP1, KDM7A, MIR1915HG, CCND2, GALT, SAFB, BRWD1, ALG2, ZNF233, GNAQ, TDRD3, GARNL3,
CR1L, CSNK1D, CPNE8, DLX4, TFPT, LMNB1, TGFBI, GEMIN8, SEPTIN7, ELMOD3, JMJD4, RAI14, CRADD, NFATC2, CBR4, BBX, STAP2, ARSK, PRDM4, CBX4, TP53BP1, CAPN1, CTDSPL2, RETREG2, ARID5B,
ORC1, PPP4R3B, MIF4GD, UNC45A, ADGRB3, DNAJC6, SLC24A1, PLEKHG3, SERTAD3, SUPV3L1, FOXP4, RAB33A, TIMM22, ANKIB1, EPDR1, PPP6R3, PGGT1B, COA4, JAG1, TUBA1B, BRIX1, ERLEC1, BATF2, JOSD1, SETDB1,
PLAUR, PAXBP1, UBE2L3, TZMP1, GPR21, PTPRK, APC2, TMEM39B, DHRS3, B4GALT6, CEP57L1, XRCC2, LMO4, PLK3, FBXO9, ESRRB, CACTIN, PCSK5, DIPK2A, TTC21B, ECHDC2, FAM227A, PMPCB, KHSRP, NEO1,
RUFY1, EIF3K, MTCL3, WARS1, DNAJC25-GNG10, ACLY, CD68, FEM1A, QKI, JSRP1, SCUBE2, CNP, DLG4, ISG20, BHLHE40, SIL1, B4GALT2, FKBP9, NUP42, ITGB3BP, ZKSCAN8, RPS29, RPS7, ZBTB8A, TET3,
EMC4, ASCC1, C8orf34, FGFR1OP2, RAB29, ZNF343, OTULIN, DST, HLA-DQA1, MIF, ZNF829, PROS1, METTL15, HMCN1, PTPRS, ZFP91, DPYSL2, MYO3A, ARF3, HDGFL2, REV1, CEP170, GLIPR1L1, ATG5, MAML3,
SLC30A10, HLA-DMA, ZNF248, NKX3-1, CHD3, CFAP119, GLRX5, SMIM8, PRKAG2, AP2A1, CDC40, MAP3K6, DPCD, SULF1, ACOT11, EIF5A, TRIM11, WDR11, TENM3, PHF21B, SMYD3, PSIP1, COPB2, NFE2L1, HMG20A,
ZNF143, PCBP2, CD320, HMBS, C6orf58, RBBP7, DOCK5, ASB3, ATG10, DEPDC5, HASPIN, DDR2, TEX30, PNKP, NBPF1, POLK, POC5, ORMDL2, SRI, SKIC3, RAI1, NCAPD2, ITGA6, PGM2L1, RFX2,
RIMKLB, MBOAT1, ADPGK, SLFN11, ADPRHL1, ZFP1, RAB18, SERBP1, DEDD2, PRMT3, CNNM1, COQ8B, KCNAB1, MYCBP, ICAM4, ZNF12, GINS3, PDZD8, PIN4, PVR, STX12, SF3A3, EFNA3, GFOD2, FOSL2,
NIP7, SYNM, POLR2I, LCORL, PBX1, SON, SECISBP2L, H1-5, SMG9, ACAP3, AMACR, TTC1, COPS5, CLPB, ODR4, DZIP1L, CSNK1G1, B9D1, LIAS, RHOJ, CAV2, RAD1, MOSPD3, NFKBID, ATAD1,
BMS1, FRAS1, GPR161, CELF1, RINT1, CIPC, CDKN2A, ABHD3, RRP1, SPSB3, PRPF31, PRKCI, NCOA2, AGO3, MIB2, C5orf24, ZNF561, SGSM1, PRRT2, CYB561D2, PDE4DIP, PURB, PITPNB, TYRO3, MARS1,
EOMES, RAB3GAP2, FBXO27, ELP3, HSPD1, FOXQ1, TGS1, IRX4, RUNX1, RABGAP1L, TRIP12, GHDC, ASPH, NRXN3, BLMH, TRIB1, FRMD4B, BEND6, DDA1, AQR, RAB11FIP2, ANKRD13C-DT, TUBA1C, RRM1, MLF2,
BPHL, VCAN, SEC61B, PPP1R12B, VEPH1, ETV5, KRAS, ARHGAP24, ZNF207, HOXA4, ITPR2, GART, STRN3, HELZ, MED11, SEC31A, ARHGEF28, PGBD4, NAA50, BLOC1S4, PLCL2, MSANTD3, ZBTB35, GBA1, FAAH2,
PNRC2, URB2, GMPR, POLD1, SNAP47, OCEL1, ZNF589, WDR41, GJA1, FZR1, EXOC6B, NUP43, PHF12, SMG8, ZNF839, SLC25A12, ARRB2, NR4A1, TRIM59, CCDC107, ZNF526, ZNF687, RNF43, TGIF1, RPS6KA1,
HLA-A, WDPCP, ATP6V0B, CAMK2D, DDX10, MRNIP, CHMP4B, NR2F1, RABGAP1, ZDHHC16, USP38, NRP1, EIF4G2, CDC7, CELF6, VPS29, HOXC5, PPIC, UBTF, LTBP4, THAP2, NAA38, LARS2, IFTAP, TRABD2B,
GMEB1, MRPL39, POLH, TBK1, RPL9, TMEM132A, SNCA, MFN1, FRS3, H2AC12, NCLN, LBR, HLA-B, KRABD2, ARID2, CNOT1, EMC7, CDK5RAP2, PTPA, GIN1, TARBP2, PTMA, ALKBH3, NUAK1, F2RL1,
GTPBP3, NETO2, SALL1, MTCL2, GCHFR, PDRG1, SAR1B, RDX, RNF138, DNMT1, DNAJB4, ZNF608, ZFHX4, CDK2AP2, PKM, ARHGEF37, EIF4A2, TLE3, CRTAP, LPCAT4, RBM45, PARP3, CLN6, ATP23, NAGLU,
PTX3, CFLAR, PITPNC1, ABI1, TNNT1, RPL22L1, PLXDC1, CUL4B, TRAF5, HECTD2, ISYNA1, GRHL3, TMBIM4
